Organism: Homo sapiens
Source: ChEA3 tissue library, brain
Content: genes co-expressed with the factor in samples of this tissue

Co-expressed genes (300):
TMCC1P1, AP006294.2, FAM133CP, RUMY3, CEPT1, RPS20P23, MTND1P2, OR10J2P, BECN2, RP11-108F13.2, LEUTX, SHOC1, LHFPL7, CEP44, RP11-816B4.1, SIGLEC9, RP11-91P24.3, SLC26A3, AC090958.5, GTF2IP5, BOD1P2, RP11-359P18.5, GSTA8P, AF228730.13, RP11-302F12.1,
MCF2, HOXC13, KIAA0408, UBE2N, LHX2, ZNF563, DRP2, ACTR3BP3, CENPF, SRGAP3, AMD1P3, FAM222B, E2F2, CH17-248H7.3, RBM17P3, STK33P1, RP11-136I13.1, CH17-164J11.1, RP4-687K1.2, BAGE2, STX8P1, ZNF692, LRRC37A14P, KCNA10, DEF6,
KMT2C, METTL21EP, EIF4BP4, MRGPRD, COX6CP8, DENND1B, FBXW4P1, CTD-2530H12.5, OTOP1, BIN2P1, ARL9, LCOR, RBM17P2, SYNCRIP, EPGN, AC007347.1, RHEBP3, ACRBP, KIF14, COX11P1, SUMF2, ASB3, ACOT11, C4orf17, ZNF333,
JMY, MED21, RPS27P16, PPP5D1P, CCDC27, RP11-314A15.2, GK2, CTD-2301A4.3, EML6, ATG2B, MOSPD2, TMC4, EBF2, CYP4A22, DMXL1, PSMD6, RP11-529J17.3, GRM6, VN1R2, ALPK1, DOCK11, LRRC10, RP11-108A14.2, SIK3, FUT9,
GALR1, KLRK1, UGT1A1, AC097533.1, LYST, SLIRP-OT1, PKHD1, RP11-409K15.1, CPN2, NOX5, EPHA7, CHP2, HELB, VSIG10, TOGARAM1, ZBTB20, CLN5, DDHD1, LRRC37A2, EFCAB6, NDUFB10P2, SYNPO2L, ZNF33B, SYCP2, MPV17L,
RP11-589N15.1, MRPS35P3, EXOC3L4, TEX9, ZNF839P1, CCDC144BP, SACK1D, SIGLEC8, ZNF626, ZNF875, PLXNC1, EIF4E, HMGB3P3, SPICE1, ZC3H11D, PRKCE, NCF1, KCNK2, CTB-51E13.1, RP11-8P13.1, FBXO27, SLC27A5, ZNF785, RFX8, RPS6KA5,
CASP10, ZNF566, RP11-3K24.1, TMEM78, ZNF772, RBBP6, MTND5P21, FCRL6, FILIP1, C1orf105, HNRNPA1P27, MTCYBP14, ZMYND19P1, ENPP7P1, CNN3P1, GPCPD1, ABCA6, HTR3B, FAM238B, RP11-386G11.11, RP1-20N2.7, ERC1, RP11-568K15.1, CCDC73, UGT2B26P,
RP11-123C21.2, DDX10P1, TPSB2, ANKRD36B, SLC16A7, NCAPD2P1, SAMD7, ANKRD36C, FNBP1P1, RAB33B, PHF20L1, AC015688.3, LTN1, TPTE2P2, OR13C1P, PIK3CG, RP11-386I23.1, PRKCD, FBXO15, RP11-459D20.1, KCNK6, GGT6, RP11-794C22.2, RP11-749H20.3, ENTPD1,
ACVR2A, CTC-421K24.1, VPS13B, KLB, PP2D1, MS4A10, LINC00266-2P, RP13-395E19.4, AC004019.10, PTGR2, CFAP69, HDDC3, AL023806.1, FGD2, BMS1P2, ASPM, TRMO, LLNLF-191C12.1, DHFR2, NTRK3, MGA, ITGAX, TERB1, FBXO33, TTC23L,
TARBP1, ANKRD36, KPNA5, CTD-2554C21.2, SEPTIN14P21, PTMAP1, APOL4, RP11-266K4.1, MCF2L2, IDO1, STAG3L1, AC243687.1, HLA-L, RP11-484L7.2, PABIR3, CEP192, RP11-252I14.2, SPRR2E, ABCA17P, G2E3, ATL2, RP11-507D14.4, SCP2, LGSN, CCDC91,
RANP4, NDUFA5P6, RELCH, RBPJL, MR1, SEC14L3, SPTLC1P3, SPAAR, NPHP3, ZNF570, RP11-583F24.7, CSMD1, CTC-441N14.4, RP11-350G8.4, KCNMB1, LILRA6, ERVW-1, PAX4, RP11-165N19.2, KRT18P13, OTOF, AACS, RP11-158D2.1, MGAT4C, IFNA5,
RP11-126O22.3, CASP14, ZNF540, AL078584.1, ADAD2, OR3D1P, AF131215.1, GPR132, TOGARAM2, RP11-321E2.8, ADGRB3, CDYL, ABO, KLRD1, RP11-19G24.2, ZNF471, SIGLEC10, ADGRD2, DNAJC19P1, RP11-204E4.4, CAPS2, FUT8, FMO5, LRRC37BP1, FCER1G

Transcription factor: ZSCAN31 (zinc finger and SCAN domain containing 31)
